Organism: Homo sapiens
Source: ChEA3 tissue library, other lower GI
Content: genes co-expressed with the factor in samples of this tissue

Co-expressed genes (300):
ZNF431, FZD3, ZNF790, ZNF546, TRIM13, SCAI, SCAF11, BDP1, RP11-313J2.1, ZNF675, ZNF37A, ZNF268, RUFY3, GCFC2, SENP7, MYLK3, RNF180, CSPG4P12, HOOK3, NAPG, USP47, RFTN2, KLF8, XRCC2, ZBTB10,
STK3, TAF1B, ODF2L, UGGT2, CRLF3, SMC5, KANSL1L, ACSBG1, NEMF, TMC2, RPGRIP1L, ZDHHC15, ZNF667, POU5F2, APPBP2, ZNF37BP, CEP83, ZNF429, MRPL42, EFCAB13, ZNF542P, DELEC1, RBBP8, GGNBP1, SEC22A,
IFT81, ZNF419, ALG11, ARID4B, ATXN3, ASB4, KCNV1, SERPINA10, ZNF480, MRE11, ZNF626, RP11-255H23.2, CCDC66, CTD-2245F17.3, NSD3, ZNF891, ZNF439, PHIP, DBT, THOC2, ZNF43, PACRGL, CLHC1, ZNF529, ZNF737,
WHAMMP2, ZFYVE16, TEX35, ZNF100, VNN3P, CCDC83, NAA16, KRABD5, TBCK, VEZT, ZNF682, AL596220.1, CEP57L1, LRRC49, HTRA4, SYT14, ZNF85, GTPBP10, CFAP69, CEP43, ZNF432, ZNF493, N4BP2L2, GPALPP1, ZNF471,
MPV17L, FAM151B, CCDC148, SNRNP48, SLFN12L, ZNF397, MMS22L, TECRL, ZNF860, GCSAML, MDM4, KIAA0586, IRAK1BP1, PCM1, TMEM67, NOX4, KATNBL1, VPS41, ZNF621, ZNF347, ZNF678, ZNF121, ZNF93, AC073052.1, ZNF141,
TAFA2, DYNAP, QTMAN, FBXO22, UBN2, ICE2, LHFPL5, USP8, FANCM, KIF3A, CCT6A3P, ZNF280D, QTRT2, RBM39, TRPS1, ARID4A, SAMD3, C5orf24, ZFP14, CPN2, LLPH, PREX2, RP11-15J10.8, MTAP, TRDMT1,
ZNF257, RAD9B, PURA, MTCYBP14, ZNF519, PTCD2, WFDC11, OSTCP8, ZNF660, SANBR, NAA15, ZNF615, RP3-415N12.1, DLGAP1, FRRS1, PAPOLG, ZNF844, PIAS2, TPH2, LINC02898, CA5B, ZNF624, ZNF418, REST, ZPBP2,
TYW5, LECT2, ORC2, TAS2R14, RIF1, SPATA31G1, AC000367.1, TPRXL, FRMD4B, GSTCD, KLHL7, UBE2W, ZNF264, HELZ, SPATA6L, ZNF595, PAWR, RUFY2, RP11-632K20.7, ZNF44, EIF4E, ZNF441, PRDM5, AEBP2, SINHCAF,
CEP44, CDH12P2, TOGARAM1, ZNF670-ZNF695, CTDSPL2, NAALAD2, BAG4, WDR35, ZNF680, UTP15, TLCD5, ANKRD12, ZNF440, BICD1, TAS2R20, RP11-749H20.3, LRP2BP, S100PBP, WDR72, TMEM68, AP000866.1, ZNF568, SENP6, MAK, RESF1,
CCDC122, ICA1L, GPR155, GPR137C, CCDC169, GYPE, RORA, HAUS3, SP4, CCDC30, ZNF709, PUS7L, CACUL1, CEP290, CFL1P1, PRTG, CYP27C1, MITF, RPS4XP5, POLK, RP1-224A6.8, IFT88, SLC33A1, OTUD6B, OR11A1,
ACVR2B, RP11-343C2.10, WHAMMP3, ZNF702P, THAP6, DPH6, USP37, AGO3, ZNF566, EXOC1, ZNF254, CTNNAL1, EVI5, MINDY2, SUV39H2, TRAPPC3L, MIGA1, NPAT, ZNF782, CEP85L, TAF2, U2SURP, ZNF573, ZNF841, IQCF3,
THAP5, RP11-47I22.4, HACE1, MTBP, ANGEL2, SIX4, VCAN, RAB21, ZNF430, RGR, RO60, TUT7, CEP97, WDR3, HSPE1P13, NLN, ZNF175, ZNF197, ZNF260, KATNAL1, ZNF433, AACSP1, UEVLD, ZNF253, PFN1P2

Transcription factor: ZNF555 (zinc finger protein 555)
